# POLR1B

Organism: Homo sapiens
Source: Harmonizome dataset Pathway Commons Protein-Protein Interactions
Set type: interacting protein
Association: protein-protein associations from low-throughput or high-throughput protein-protein interaction data
Measurement: association by data aggregation

polymerase (RNA) I polypeptide B, 128kDa. Eukaryotic RNA polymerase I (pol I) is responsible for the transcription of ribosomal RNA (rRNA) genes and production of rRNA, the primary component of ribosomes. Pol I is a multisubunit enzyme composed of 6 to 14 polypeptides, depending on the species. Most of the mass of the pol I complex derives from the 2 largest subunits, Rpa1 and Rpa2 in yeast. POLR1B is homologous to Rpa2 (Seither and Grummt, 1996 [PubMed 8921381]).[supplied by OMIM, Mar 2008] (NCBI Entrez Gene Database, 84172)

Genes (314):
SDHA GTSE1 ZNF24 OSBPL10 TCEAL2 NMI TUBB2A CUL1 LIMA1 RPS3 ZRANB2 C1QBP KEAP1 XRCC6 PPM1B SNRPD1 RAD50 HDAC6 TAB1 TRPV4 TRIM28 ANXA2 TUBB4A CAMK2D CENPB
RAE1 HSPA8 OTUD1 RPLP1 TAF1B PABPC1 H2AC21 TCOF1 PGAM5 NFKBIB UBB EEF2 UBR5 HNRNPC SERBP1 TAF1 SCYL2 DGKZ CAND1 NONO RPL7 ARRB2 SSX2IP DBN1 RPS13
RPS19 IQGAP2 CCND1 TMOD3 YWHAE ATAD3B EIF4B RASAL2 POLR1C BCLAF1 PKM PFKFB3 SF3B1 RPL18 RRN3 SAG PSME3 FASN RPS6 MED20 MYH9 SEC61A1 RPA1 HSPA5 POLR1A
NOP10 ALYREF RPL21 RPL14 UBA52 LRPPRC GSN CLTA ARR3 FARSA RPLP0 CDK13 RPA3 RPL31 ACTG2 YWHAG NCK1 MAX ARHGAP21 MCC NUP153 CLNS1A H1-1 KCTD6 AP2A1
CTNND1 NUCLEOLIN RPA2 SPIN1 MYC COPRS H1-10 WDR77 TUBA1C RPL6 TUBA1A CLIC1 HNRNPA0 NAA10 EFTUD2 RANGAP1 TRIP12 BAZ1B TAF1C DYNC1H1 PRMT1 DGKE RMI1 DHX8 GIGYF2
HSP90AB1 SNRPD2 ZNF207 GAPDH RPS3A GRB2 PPM1A NAP1L1 MTIF2 G3BP2 DHX15 SKP1 CAPN1 SPIN3 SPTBN1 SDC3 OSBPL9 IGF2BP1 THRAP3 HNRNPH1 ACTB CCT6A PABPC4 XIAP PABPC3
SIPA1L1 NOLC1 LBR UBC SF3B2 RMI2 POLR1G HTATSF1 LDB1 E2F1 SSRP1 GIT2 CSNK2A1 POLR1F CTPS1 TAF1A TCEAL1 NFKB1 CSNK2A2 FBXW11 YBX3 POLR1E FBL ACTBL2 POLR2L
SPRYD3 TOP3A USP11 RPS8 SUPT16H PTBP1 TAF1D HNRNPK H2BC17 KIAA0930 CAPZA2 ERBB2 DCD RPL12 PDCD2 REL CPNE1 YBX1 HNRNPA1 POLR2E RPL3 RPS7 CAPZA1 HNRNPD TUBB4B
MYL6 CTTN HSPA1L STK38 AP3D1 TUBA8 POLR1D IVNS1ABP RIF1 SRRM2 EEF1A2 PRMT5 RPS17 TUBA4A RPL37 IPO5 AKT2 VIM HNF4A CS HNRNPR ILF3 BOLA2 USP7 RPN2
FBXO45 HNRNPM SPINDOC IKBKB PPAN RPL22 EIF3L RPLP2 PKN2 VPS35 DDX3X MYH10 CDK3 HNRNPH2 KPNA2 NKTR YWHAB CSNK2B CDK7 EIF2AK4 CALM1 DDX1 TUBA3C SF3B3 CSNK1A1L
RPL28 RPL15 HNRNPU PPP2R1A ACTA1 BLM RPL7A RELA MYCBP2 ERH ARRB1 POTEKP MYO6 NFKB2 HSPA1B IKBKG TSR1 SMARCA5 NOP56 HDAC2 TCEAL4 CTNNA1 TBP KCNAB1 CDC27
LZTR1 MAP1B PPP1R12A XRCC5 P4HB AP2B1 HNRNPF CLTB MYO1C DKC1 TUBB3 MOB1A USP4 CFL1 CHUK YWHAQ MAPK1 RAB11FIP5 MCM3 AMOT ARHGEF6 YWHAH WDR26 NET1 FLNA
POLR2H ESR1 MRE11 BUB3 NPM1 TP53 SFPQ RBM10 PIK3R1 LEO1 SPTAN1 ARPC5L RRP15 MPHOSPH9

Link: http://www.ncbi.nlm.nih.gov/gene/84172
